# regulation of cell growth

Organism: Schizosaccharomyces pombe
Source: Gene Ontology annotations
Aspect: biological process
Evidence codes: IEA electronic annotation; NAS non-traceable author statement

Any process that modulates the frequency, rate, extent or direction of cell growth.

Genes annotated directly (6):
- tco89 (TORC1 subunit Tco89): involved in, NAS PMID:18076573
- toc1 (Tor complex Tor2-interacting protein 1): involved in, NAS PMID:18076573
- tor2 (TORC1 serine/threonine protein kinase Tor2): involved in, NAS PMID:18076573
- wat1 (TOR complex subunit Wat1): involved in, NAS PMID:18076573
- ssp1 (calcium/calmodulin-dependent (CaMKK) protein kinase Ssp1): involved in, IEA
- mip1 (WD repeat-containing protein): involved in, NAS PMID:18076573

Complexes and other annotated entities (1):
- TORC1 serine/threonine protein kinase complex: involved in, NAS PMID:18076573

Further genes annotated to more specific terms (13):
arf6, asp1, cap1, cdr2, dma1, gef1, kin1, pom1, rgf1, scd1, syt22, tea3, ucp3

Identifier: GO:0001558
Parent terms: is a regulation of growth; is a regulation of cellular component organization
Regulates: regulates cell growth
Child terms with annotated genes: positive regulation of cell growth (5); negative regulation of cell growth (2); regulation of unidimensional cell growth (5); regulation of extent of cell growth (1); regulation of direction of cell growth (7)
